# SEPT7P2

Organism: Homo sapiens
Source: miEAA, NPInter precursor

microRNAs (3):
- hsa-mir-210
- hsa-mir-411
- hsa-mir-6838
